# GO0035267 nua4 histone acetyltransferase complex

Organism: Homo sapiens
Source: miEAA, miRWalk GO mature

microRNAs (59):
- hsa-let-7a-5p
- hsa-let-7b-5p
- hsa-let-7c-5p
- hsa-let-7e-5p
- hsa-let-7i-5p
- hsa-miR-1-3p
- hsa-miR-100-5p
- hsa-miR-103a-3p
- hsa-miR-106b-5p
- hsa-miR-10a-5p
- hsa-miR-122-5p
- hsa-miR-1229-3p
- hsa-miR-1295a
- hsa-miR-1301-3p
- hsa-miR-1303
- hsa-miR-1307-3p
- hsa-miR-130b-3p
- hsa-miR-142-3p
- hsa-miR-148b-3p
- hsa-miR-16-5p
- hsa-miR-17-5p
- hsa-miR-181b-5p
- hsa-miR-185-5p
- hsa-miR-18a-5p
- hsa-miR-193b-3p
- hsa-miR-196a-5p
- hsa-miR-197-3p
- hsa-miR-19b-3p
- hsa-miR-221-3p
- hsa-miR-222-3p
- hsa-miR-23a-3p
- hsa-miR-24-3p
- hsa-miR-25-3p
- hsa-miR-26b-5p
- hsa-miR-29c-3p
- hsa-miR-30a-5p
- hsa-miR-31-5p
- hsa-miR-3176
- hsa-miR-320a-3p
- hsa-miR-324-3p
- hsa-miR-324-5p
- hsa-miR-326
- hsa-miR-330-3p
- hsa-miR-331-3p
- hsa-miR-335-5p
- hsa-miR-340-3p
- hsa-miR-378a-3p
- hsa-miR-378a-5p
- hsa-miR-455-3p
- hsa-miR-484
- hsa-miR-615-3p
- hsa-miR-644a
- hsa-miR-744-5p
- hsa-miR-760
- hsa-miR-766-3p
- hsa-miR-9-5p
- hsa-miR-92a-3p
- hsa-miR-92b-3p
- hsa-miR-93-3p
